Organism: Homo sapiens
Source: Enrichr library Rare Diseases AutoRIF Gene Lists
Set type: genes associated with a disease
Resource: https://amp.pharm.mssm.edu/geneshot/

Genes (42):
- NEUROD1 (neuronal differentiation 1)
- HSPA5 (heat shock protein family A (Hsp70) member 5)
- GAA (alpha glucosidase)
- TWNK (twinkle mtDNA helicase)
- TMEM240 (transmembrane protein 240)
- PRKN (parkin RBR E3 ubiquitin protein ligase)
- MSR1 (macrophage scavenger receptor 1)
- SYNE1 (spectrin repeat containing nuclear envelope protein 1)
- APBA1 (amyloid beta precursor protein binding family A member 1)
- SPG21 (SPG21 abhydrolase domain containing, maspardin)
- FAP (fibroblast activation protein alpha)
- IFT140 (intraflagellar transport 140)
- OPA3 (outer mitochondrial membrane lipid metabolism regulator OPA3)
- AFG3L2 (AFG3 like matrix AAA peptidase subunit 2)
- NOP56 (NOP56 ribonucleoprotein)
- PRNP (prion protein (Kanno blood group))
- TRH (thyrotropin releasing hormone)
- TSHZ3 (teashirt zinc finger homeobox 3)
- PGAM4 (phosphoglycerate mutase family member 4)
- ABCB7 (ATP binding cassette subfamily B member 7)
- SPTBN2 (spectrin beta, non-erythrocytic 2)
- SIL1 (SIL1 nucleotide exchange factor)
- GSS (glutathione synthetase)
- ATXN1 (ataxin 1)
- SPG11 (SPG11 vesicle trafficking associated, spatacsin)
- APP (amyloid beta precursor protein)
- PNKP (polynucleotide kinase 3'-phosphatase)
- EPM2A (EPM2A glucan phosphatase, laforin)
- RARS2 (arginyl-tRNA synthetase 2, mitochondrial)
- ATXN3 (ataxin 3)
- GOSR2 (golgi SNAP receptor complex member 2)
- RPE (ribulose-5-phosphate-3-epimerase)
- PNPLA6 (patatin like domain 6, lysophospholipase)
- RAB3GAP1 (RAB3 GTPase activating protein catalytic subunit 1)
- SACS (sacsin molecular chaperone)
- ATP7A (ATPase copper transporting alpha)
- MAPT (microtubule associated protein tau)
- POLE (DNA polymerase epsilon, catalytic subunit)
- ATXN2 (ataxin 2)
- SRI (sorcin)
- SPG7 (SPG7 matrix AAA peptidase subunit, paraplegin)
- SGCG (sarcoglycan gamma)

Set: Hereditary cerebellar ataxia syndrome of early onset
